Organism: Dictyostelium discoideum
Source: Gene Ontology annotations
Aspect: biological process
Evidence codes: IMP mutant phenotype

Genes annotated directly (1):
- srsA (starvation responsive small protein): involved in, IMP PMID:18673382

Further genes annotated to more specific terms (1):
- pdkA (PDK1 family protein kinase)

GO term: cell aggregation
The clustering together and adhesion of initially separate cells to form an aggregate. Examples include the clustering of unicellular organisms or blood cells in suspension and the condensation of mesenchymal cells during cartilage formation.
Identifier: GO:0098743
Parent terms: is a cellular process
Child terms with annotated genes: aggregation of unicellular organisms (1)
